Organism: Homo sapiens
Source: ChEA3 tissue library, lung
Content: genes co-expressed with the factor in samples of this tissue

Co-expressed genes (300):
GUCY1A1, SLC40A1, MYCT1, MTURN, VEPH1, CD36, LEPROT, SLC24A3, GUCY1B1, ARHGAP18, CAVIN2, TAL1, FAXDC2, TSPAN18, SNAP23, LEPR, BANK1, YPEL2, BTK, RYR2, ESAM, PLXDC2, SLC18A2, ARHGAP6, RAB31,
SELP, TCF4, GGTA1P, GNAQ, BLNK, CPQ, MEIS1, SH3BGRL, GCOM1, CTDSPL, MCTP1, LRRC32, PROS1, GRK3, DUSP22, UBA7, HACD4, PCNP, SEPTIN4, VWF, MYZAP, SH3BGRL2, SH3BP5, LGALSL, DPYD,
ARL15, RGS5, MOB1B, NXF3, DNM3, PPM1A, CPNE5, ARRB1, JAK2, LIMS1, DAPP1, SHROOM4, XXBAC-BPG32J3.20, MBNL1, PREX2, CNTN4, KDR, MINDY1, TLR5, FLI1, ANO2, KCND3, PRKG1, CRBN, MFSD1,
RGS18, P2RY12, TM6SF1, RP3-370M22.8, SHE, SECISBP2, CCDC175, P2RX1, RP11-632K20.7, ZNF438, GASK1A, PLCL1, NPL, NUDT3, SPON1, GANC, MAOB, CXCR2P1, SBSPON, LY6G6E, F13A1, RNF11, AKAP19, GNG11, GLYATL1,
ITPR1, FHL1, SNN, TUBB1, ZBTB34, SNCA, ABO, RABGAP1L, MPEG1, METTL21EP, MTFR1L, ITGA9, ERG, PGR, MPIG6B, AVPR1A, FRMD3, MAX, LYPLAL1, ITGB3, PTPN12, CA2, ZC3H6, CEP162, MOB3C,
STOM, KIF28P, RUFY1, STON2, SMAD1, DIPK2B, RGS6, PCGF5, CNST, MLH3, MFAP3L, PIP4P2, PF4, HEMGN, FAM13C, ENKUR, SSPN, EFHC2, EFCAB13, PRKAR2B, GLYATL1P1, MEF2A, MBNL3, CFAP161, RP11-1180F24.1,
ITGA2B, CMTM5, XK, NFE2, GFI1B, SPARC, ENDOD1, GCSAML, RRM2P3, MTMR10, LOXHD1, MSRB3, EGF, CYYR1, MPP1, RP11-578F21.9, CCT6A3P, MARCHF2, NDUFA5, TSPAN33, PLA2G12A, ALOX12, PPBPP2, SLFN14, DYTN,
SLC9A9, CARD8, RP11-544M22.13, MAP3K7CL, NCOA4, GP1BA, ELK3, CLEC1B, ACRBP, ADGRE1, FRMD4B, TRIM58, PCDH17, TMEM140, ANO6, RP11-142C4.5, AC007906.1, STX7, WNT11, GAB1, LAMP5, CD93, ILK, ZNF271P, GPR55,
N4BP2L1, KCTD12, TRIQK, RCOR3, MORC1, AL356053.1, HTR2A, ANKDD1B, COL6A6, PVALB, TNNC2, P2RY1, GNAZ, VWA5A, MPL, GIPC3, A2M, TLK1, LMO2, NFIB, TRPC6, C1QTNF7, HBQ1, NAT8B, BMP6,
JAM3, RSU1, GATA1, GP6, BEND2, ST8SIA6, ABI3BP, MED12L, TREML1, DAB2, NRGN, NCBP2L, PXT1, CLU, ST3GAL6, MARCHF8, PARVB, ZEB2, PTP4A2P2, ANKRD55, SMIM5, DDX11L9, TMC3, CABP5, CETP,
PTPN18, LY6G6F, ARLN, AP000705.8, GLYATL1P2, PCP2, HLA-E, PTEN, GP5, PKD1L3, GRAP2, PPBP, ADRA2A, ST6GAL1, SPARCL1, ABCA8, ABCA6, ATF7, CA13, RSPH14, PTPRB, ARMCX3, LRRC37A16P, ZNF185, ADD3,
C6orf62, ECM2, PHKB, GSAP, SORBS1, SVIP, CLEC12A, WBP1L, RAPGEF5, SCN7A, TUBA8, ADGRF5, SKAP2, RGS10, CHRNA2, NIPSNAP3B, ASAH1, RAB37, UBE2J1, CPEB4, ITGA8, GMPR, PGM5, STAB2, RAI2

Transcription factor: MEF2C (myocyte enhancer factor 2C)
